Asperger syndrome
Mus musculus, Alliance of Genome Resources disease annotations

An autism spectrum disorder that is characterized by significant difficulties in social interaction, along with restricted and repetitive patterns of behavior and interests. It differs from other autism spectrum disorders by its relative preservation of linguistic and cognitive development.

Identifier: DOID:0050432
Synonyms: Asperger's disease; Asperger's diseases; Asperger's disorder; Asperger's syndrome; Asperger disease; Asperger disorder
Parent terms: is a autism spectrum disorder; is a syndrome
Evidence codes: IEA electronic annotation

Associated genes (2):
- Slc25a12 (solute carrier family 25 (mitochondrial carrier, Aralar), member 12): implicated via orthology, IEA based on SLC25A12 (Hsa)
- Disc1 (disrupted in schizophrenia 1): implicated via orthology, IEA based on DISC1 (Hsa)
